SBF1
Homo sapiens, miEAA, miRTarBase mature

microRNAs (84):
- hsa-miR-1237-5p
- hsa-miR-125b-2-3p
- hsa-miR-1296-3p
- hsa-miR-149-5p
- hsa-miR-16-5p
- hsa-miR-185-3p
- hsa-miR-1908-5p
- hsa-miR-196a-5p
- hsa-miR-2110
- hsa-miR-23b-3p
- hsa-miR-296-3p
- hsa-miR-302a-3p
- hsa-miR-302b-3p
- hsa-miR-302c-3p
- hsa-miR-302d-3p
- hsa-miR-302e
- hsa-miR-30a-5p
- hsa-miR-30b-5p
- hsa-miR-30c-5p
- hsa-miR-30d-5p
- hsa-miR-30e-5p
- hsa-miR-3180
- hsa-miR-3180-3p
- hsa-miR-3191-3p
- hsa-miR-3196
- hsa-miR-320a-3p
- hsa-miR-324-3p
- hsa-miR-329-3p
- hsa-miR-346
- hsa-miR-362-3p
- hsa-miR-3714
- hsa-miR-372-3p
- hsa-miR-373-3p
- hsa-miR-3941
- hsa-miR-4269
- hsa-miR-4271
- hsa-miR-4283
- hsa-miR-4481
- hsa-miR-4488
- hsa-miR-4514
- hsa-miR-4675
- hsa-miR-4690-5p
- hsa-miR-4692
- hsa-miR-4697-5p
- hsa-miR-4706
- hsa-miR-4718
- hsa-miR-4725-3p
- hsa-miR-4731-3p
- hsa-miR-4731-5p
- hsa-miR-4741
- hsa-miR-4745-5p
- hsa-miR-4747-5p
- hsa-miR-4749-5p
- hsa-miR-4801
- hsa-miR-491-5p
- hsa-miR-503-5p
- hsa-miR-512-3p
- hsa-miR-5196-5p
- hsa-miR-520a-3p
- hsa-miR-520b-3p
- hsa-miR-520c-3p
- hsa-miR-520d-3p
- hsa-miR-520e-3p
- hsa-miR-5582-5p
- hsa-miR-5589-5p
- hsa-miR-603
- hsa-miR-605-3p
- hsa-miR-637
- hsa-miR-663a
- hsa-miR-6715b-5p
- hsa-miR-6777-5p
- hsa-miR-6780b-5p
- hsa-miR-6787-5p
- hsa-miR-6808-5p
- hsa-miR-6816-5p
- hsa-miR-6846-5p
- hsa-miR-6848-5p
- hsa-miR-6889-5p
- hsa-miR-6893-5p
- hsa-miR-744-5p
- hsa-miR-8485
- hsa-miR-877-3p
- hsa-miR-92b-5p
- hsa-miR-940
